Organism: Mus musculus
Source: Enrichr library MGI Mammalian Phenotype Level 4 2024
Set type: genes associated with a phenotype
Resource: http://www.informatics.jax.org/

Genes (48):
- Bdnf (brain derived neurotrophic factor)
- Bmp4 (bone morphogenetic protein 4)
- Cacna1f (calcium channel, voltage-dependent, alpha 1F subunit)
- Cacnb3 (calcium channel, voltage-dependent, beta 3 subunit)
- Chrna9 (cholinergic receptor, nicotinic, alpha polypeptide 9)
- Cntn2 (contactin 2)
- Drgx (dorsal root ganglia homeobox)
- Efna2 (ephrin A2)
- Efna5 (ephrin A5)
- Egfr (epidermal growth factor receptor)
- Epha5 (Eph receptor A5)
- Ephb2 (Eph receptor B2)
- Erbb2 (erb-b2 receptor tyrosine kinase 2)
- Erbb4 (erb-b2 receptor tyrosine kinase 4)
- Etv1 (ets variant 1)
- Fbxo45 (F-box protein 45)
- Fgf10 (fibroblast growth factor 10)
- Frzb (frizzled-related protein)
- Gata3 (GATA binding protein 3)
- Hoxd1 (homeobox D1)
- Igf1 (insulin-like growth factor 1)
- Klf7 (Kruppel-like transcription factor 7 (ubiquitous))
- L1cam (L1 cell adhesion molecule)
- Lmx1b (LIM homeobox transcription factor 1 beta)
- Ebf3 (early B cell factor 3)
- Ndn (necdin, MAGE family member)
- Ngf (nerve growth factor)
- Ngfr (nerve growth factor receptor (TNFR superfamily, member 16))
- Nppc (natriuretic peptide type C)
- Npr2 (natriuretic peptide receptor 2)
- Nrg1 (neuregulin 1)
- Nrp2 (neuropilin 2)
- Ntf3 (neurotrophin 3)
- Ntf5 (neurotrophin 5)
- Ntrk2 (neurotrophic tyrosine kinase, receptor, type 2)
- Ntrk3 (neurotrophic tyrosine kinase, receptor, type 3)
- Olig2 (oligodendrocyte transcription factor 2)
- Plxna4 (plexin A4)
- Pou4f2 (POU domain, class 4, transcription factor 2)
- Pou4f3 (POU domain, class 4, transcription factor 3)
- Rab7 (RAB7, member RAS oncogene family)
- Reln (reelin)
- Ror1 (receptor tyrosine kinase-like orphan receptor 1)
- Runx3 (runt related transcription factor 3)
- Sema3a (sema domain, immunoglobulin domain (Ig), short basic domain, secreted, (semaphorin) 3A)
- Tenm2 (teneurin transmembrane protein 2)
- Tenm3 (teneurin transmembrane protein 3)
- Trpc2 (transient receptor potential cation channel, subfamily C, member 2)

Set: Abnormal Sensory Neuron Innervation Pattern MP:0000968
